# Complicated hereditary spastic paraplegia

Organism: Homo sapiens
Source: DisGeNET, all sources
Class: Disease or Syndrome

Score 0.3 or more (1):
ATP13A2

Score below 0.1, mostly text-mined (15):
- SPG11 (SPG11 vesicle trafficking associated, spatacsin)
- KIF1A (kinesin family member 1A)
- FXN (frataxin)
- B4GALNT1 (beta-1,4-N-acetyl-galactosaminyltransferase 1)
- ATXN3 (ataxin 3)
- ALDH18A1 (aldehyde dehydrogenase 18 family member A1)
- SPG7 (SPG7 matrix AAA peptidase subunit, paraplegin)
- TFG (trafficking from ER to golgi regulator)
- TUBB4A (tubulin beta 4A class IVa)
- ARL6IP1 (ARL6 interacting reticulophagy regulator 1)
- ZFYVE26 (zinc finger FYVE-type containing 26)
- EXOSC3 (exosome component 3)
- ALS2 (alsin Rho guanine nucleotide exchange factor ALS2)
- GPT2 (glutamic--pyruvic transaminase 2)
- SERAC1 (serine active site containing 1)

UMLS: C0393556
